Organism: Homo sapiens
Source: Probes & Drugs

Targets (43):
- AAK1 (AP2 associated kinase 1): inhibitor; biochemical pActivity 6.42
- AURKB (aurora kinase B): inhibitor; biochemical pActivity 5.86
- BMP2K (BMP2 inducible kinase): inhibitor; biochemical pActivity 6.82
- CAMK1G (calcium/calmodulin dependent protein kinase IG): inhibitor; biochemical pActivity 5.98
- CDC7 (cell division cycle 7): inhibitor; biochemical pActivity 5.66
- CDK1 (cyclin dependent kinase 1): biochemical pActivity 7.54
- CDK12 (cyclin dependent kinase 12): inhibitor; biochemical pActivity 6.0
- CDK13 (cyclin dependent kinase 13): inhibitor; biochemical pActivity 5.77
- CDK16 (cyclin dependent kinase 16): inhibitor; biochemical pActivity 6.72
- CDK17 (cyclin dependent kinase 17): inhibitor; biochemical pActivity 6.32
- CDK2 (cyclin dependent kinase 2): inhibitor; biochemical pActivity 7.18
- CDK5 (cyclin dependent kinase 5): inhibitor; biochemical pActivity 6.54
- CDK6 (cyclin dependent kinase 6): inhibitor; biochemical pActivity 6.12
- CDK9 (cyclin dependent kinase 9): inhibitor; biochemical pActivity 6.38
- CDKL5 (cyclin dependent kinase like 5): inhibitor; biochemical pActivity 7.28
- CLK1 (CDC like kinase 1): inhibitor; biochemical pActivity 5.8
- CLK4 (CDC like kinase 4): inhibitor; biochemical pActivity 6.04
- CSNK1E (casein kinase 1 epsilon): inhibitor; biochemical pActivity 5.82
- CSNK2A1 (casein kinase 2 alpha 1): inhibitor; biochemical pActivity 6.29
- CSNK2A2 (casein kinase 2 alpha 2): inhibitor; biochemical pActivity 6.59
- CSNK2A3 (casein kinase 2 alpha 3): inhibitor; biochemical pActivity 6.29
- FLT3 (fms related receptor tyrosine kinase 3): inhibitor; biochemical pActivity 6.24
- FLT4 (fms related receptor tyrosine kinase 4): inhibitor; biochemical pActivity 6.05
- GSK3A (glycogen synthase kinase 3 alpha): inhibitor; biochemical pActivity 5.9
- LATS1 (large tumor suppressor kinase 1): inhibitor; biochemical pActivity 5.99
- MAP4K1 (mitogen-activated protein kinase kinase kinase kinase 1): inhibitor; biochemical pActivity 5.92
- MAP4K3 (mitogen-activated protein kinase kinase kinase kinase 3): inhibitor; biochemical pActivity 5.68
- MAP4K4 (mitogen-activated protein kinase kinase kinase kinase 4): inhibitor; biochemical pActivity 5.67
- MELK (maternal embryonic leucine zipper kinase): inhibitor; biochemical pActivity 5.79
- MYLK3 (myosin light chain kinase 3): inhibitor; biochemical pActivity 7.63
- NUAK1 (NUAK family kinase 1): inhibitor
- NUAK2 (NUAK family kinase 2): inhibitor; biochemical pActivity 5.85
- PDGFRB (platelet derived growth factor receptor beta): inhibitor; biochemical pActivity 6.08
- PRKD2 (protein kinase D2): inhibitor; biochemical pActivity 5.84
- PRKD3 (protein kinase D3): inhibitor; biochemical pActivity 5.76
- RET (ret proto-oncogene): inhibitor; biochemical pActivity 5.93
- RPS6KA4 (ribosomal protein S6 kinase A4): inhibitor; biochemical pActivity 6.32
- STK26 (serine/threonine kinase 26): inhibitor; biochemical pActivity 7.03
- STK3 (serine/threonine kinase 3): inhibitor; biochemical pActivity 6.53
- STK4 (serine/threonine kinase 4): inhibitor; biochemical pActivity 6.68
- TBK1 (TANK binding kinase 1): biochemical pActivity 6.76
- TNIK (TRAF2 and NCK interacting kinase): inhibitor; biochemical pActivity 7.05
- TTK (TTK protein kinase): inhibitor; biochemical pActivity 6.09

Compound: GW589933X
